Organism: Sus scrofa
Source: Gene Ontology annotations
Aspect: molecular function
Evidence codes: IBA biological aspect of ancestor

Genes annotated directly (1):
- DNMT3B (DNA methyltransferase 3 beta): enables, IBA

GO term: DNA (cytosine-5-)-methyltransferase activity, acting on CpG substrates
Catalysis of the reaction: S-adenosyl-L-methionine + CpG (in DNA) = S-adenosyl-L-homocysteine + 5-MeCpG (in DNA).
Identifier: GO:0051718
Parent terms: is a DNA (cytosine-5-)-methyltransferase activity
